# cellular response to estradiol stimulus

Organism: Rattus norvegicus
Source: Gene Ontology annotations
Aspect: biological process
Evidence codes: IBA biological aspect of ancestor; IDA direct assay; IEA electronic annotation; IEP expression pattern; IMP mutant phenotype; ISO sequence orthology; ISS sequence or structural similarity

Any process that results in a change in state or activity of a cell (in terms of movement, secretion, enzyme production, gene expression, etc.) as a result of stimulus by estradiol, a C18 steroid hormone hydroxylated at C3 and C17 that acts as a potent estrogen.

Genes annotated directly (48):
- Igf1 (insulin-like growth factor 1): involved in, IEP PMID:17531559
- Ddx18 (DEAD-box helicase 18): involved in, IEP PMID:8861962
- Cartpt (CART prepropeptide): involved in, IEP PMID:16971488
- Hnrnpd (heterogeneous nuclear ribonucleoprotein D): involved in, IEP PMID:22216273
- Nrip1 (nuclear receptor interacting protein 1): involved in, IBA; ISO
- Ntm (neurotrimin): involved in, IEP PMID:18627025
- Hsd11b1 (hydroxysteroid 11-beta dehydrogenase 1): involved in, IEP PMID:19380458
- Cflar (CASP8 and FADD-like apoptosis regulator): involved in, IEP PMID:26566102
- Abcg2 (ATP binding cassette subfamily G member 2): involved in, IEP PMID:23592396
- Il10 (interleukin 10): involved in, IEP PMID:20735828
- Tnfrsf1a (TNF receptor superfamily member 1A): involved in, IEP PMID:21252492
- Kif18a (kinesin family member 18A): involved in, IEP PMID:19636373
- Hsf1 (heat shock transcription factor 1): involved in, IDA PMID:21303943
- Ptgis (prostaglandin I2 synthase): involved in, IEP PMID:8888351
- Aifm1 (apoptosis inducing factor, mitochondria associated 1): involved in, IEP PMID:16776830
- Igf1r (insulin-like growth factor 1 receptor): involved in, IEP PMID:10650946
- Aqp4 (aquaporin 4): involved in, IEP PMID:21471464
- Sstr2 (somatostatin receptor 2): involved in, IEP PMID:9564833; IBA
- Sstr1 (somatostatin receptor 1): involved in, IEP PMID:9564833; IBA
- Srd5a1 (steroid 5 alpha-reductase 1): involved in, IEP PMID:15312799
- Mir23a (microRNA 23a): involved in, IEP PMID:25798059
- Pawr (pro-apoptotic WT1 regulator): involved in, IEP PMID:10428045
- Lcor (ligand dependent nuclear receptor corepressor): involved in, IEA; ISO
- Ugt1a1 (UDP glucuronosyltransferase family 1 member A1): involved in, IEP PMID:9327435
- Ppargc1a (PPARG coactivator 1 alpha): involved in, IEP PMID:19786068
- Esr1 (estrogen receptor 1): involved in, IDA PMID:15705806; IEA; ISO
- Esr2 (estrogen receptor 2): involved in, IEP PMID:17928626; IEA; ISO
- Sstr3 (somatostatin receptor 3): involved in, IEP PMID:9564833
- Gper1 (G protein-coupled estrogen receptor 1): involved in, IDA PMID:23283935; IDA PMID:23907461; ISS; IBA; 2 more
- Ccl2 (C-C motif chemokine ligand 2): involved in, IEP PMID:17237237
- Crhbp (corticotropin releasing hormone binding protein): involved in, IDA PMID:15345745; ISO
- Enpp2 (ectonucleotide pyrophosphatase/phosphodiesterase 2): involved in, IEP PMID:18946176
- Wnt4 (Wnt family member 4): involved in, IEP PMID:20126574
- Nefh (neurofilament heavy chain): involved in, IEP PMID:17401155
- Ruvbl2 (RuvB-like AAA ATPase 2): involved in, IEA; ISO
- Bcl2l11 (Bcl2-like 11): involved in, IEP PMID:17287517
- Abcb1a (ATP binding cassette subfamily B member 1A): involved in, IEP PMID:23707492
- Igfbp3 (insulin-like growth factor binding protein 3): involved in, IEP PMID:8674839
- Mmp2 (matrix metallopeptidase 2): involved in, IMP PMID:19861308
- Glrx (glutaredoxin): involved in, IDA PMID:16549430
- Ccdc62 (coiled-coil domain containing 62): involved in, IEA; ISO
- Ppp1r9b (protein phosphatase 1, regulatory subunit 9B): involved in, IEP PMID:16951259
- Ccna2 (cyclin A2): involved in, IEP PMID:9275057
- Itga2 (integrin subunit alpha 2): involved in, IEP PMID:11341970
- Bcl2l2 (Bcl2-like 2): involved in, IEP PMID:17287517
- Il6 (interleukin 6): involved in, IEP PMID:10499497
- Msx2 (msh homeobox 2): acts upstream of or within, ISO
- Nefm (neurofilament medium chain): involved in, IEP PMID:17401155

Genes annotated directly: involved in, ISO (7):
Egfr, H2az1, Kat5, Mims2, Ncoa3, Sfrp1, Zfp703

Genes annotated directly: involved in, ISS; ISO (5):
Myod1 Myog Pou4f1 Pou4f2 Ramp3

Identifier: GO:0071392
Synonyms: cellular response to E2 stimulus
Parent terms: is a response to estradiol; is a cellular response to lipid; is a cellular response to oxygen-containing compound
